adaptive immune memory response
Homo sapiens, Gene Ontology annotations

An immune response directed against a previously encountered antigen, being quicker and quantitatively better compared with the primary response.

Identifier: GO:0090716
Parent terms: is a adaptive immune response; is a immunological memory process
Child terms with annotated genes: adaptive immune memory response involving T cells and B cells (2)
Aspect: biological process
Evidence codes: IMP mutant phenotype

Genes annotated directly (1):
- IGHE (immunoglobulin heavy constant epsilon): involved in, IMP PMID:20458139

Further genes annotated to more specific terms (2):
CD70, CD27
